Disease: Seckel syndrome
Species: Mus musculus
Database: Alliance of Genome Resources disease annotations
Description: A syndrome characterized by intrauterine growth retardation and postnatal dwarfism with microcephaly and intellectual disability.
Identifier: DOID:0050569
Synonyms: bird-headed dwarfism; Harper's syndrome; microcephalic primordial dwarfism; SCKL; Virchow-Seckel dwarfism
Parent terms: is a autosomal recessive disease; is a syndrome; is a Multiple Abnormalities
Child terms with annotated genes: Seckel syndrome 9 (1); Seckel syndrome 6 (1); Seckel syndrome 1 (1); Seckel syndrome 10 (1); Seckel syndrome 8 (1); Seckel syndrome 4 (1); Seckel syndrome 7 (1); Seckel syndrome 5 (1); Seckel syndrome 2 (1)
Evidence codes: IEA electronic annotation; TAS traceable author statement

Associated genes (11):
- Nin (ninein): implicated via orthology, IEA based on Nin (Dme)
- Wdr4 (WD repeat domain 4): implicated via orthology, IEA based on TRM82 (Sce)
- Cep295 (centrosomal protein 295): implicated via orthology, IEA based on CEP295 (Hsa)
- Cep63 (centrosomal protein 63): implicated, TAS (Cep63<Gt(EUCE0251h11)Hmgu>) PMID:26158450
- Atrip (ATR interacting protein): implicated, TAS (Atrip<tm1.1Pof>) PMID:32994318
- Cdk5rap2 (CDK5 regulatory subunit associated protein 2): implicated via orthology, IEA based on CDK5RAP2 (Hsa)
- Ninl (ninein-like): implicated via orthology, IEA based on Nin (Dme)
- Dna2 (DNA replication helicase/nuclease 2): implicated via orthology, IEA based on DNA2 (Sce)
- Atr (ataxia telangiectasia and Rad3 related): implicated, TAS (Atr<tm1Ofc>) PMID:19620979 | implicated via orthology, IEA based on MEC1 (Sce)
- Cpap (centrosome assembly and centriole elongation protein): implicated, TAS (Cpap<tm1a(EUCOMM)Wtsi>) PMID:23166506
- Cenpt (centromere protein T): implicated via orthology, IEA based on cenpt (Dre)

Further genes annotated to more specific terms (4):
- Cep152 (centrosomal protein 152)
- Nsmce2 (NSE2/MMS21 homolog, SMC5-SMC6 complex SUMO ligase)
- Rbbp8 (retinoblastoma binding protein 8, endonuclease)
- Traip (TRAF-interacting protein)
